Organism: Danio rerio
Source: Gene Ontology annotations
Aspect: biological process
Evidence codes: IMP mutant phenotype

Genes annotated directly (1):
- pls3 (plastin 3 (T isoform)): acts upstream of or within, IMP PMID:33987838

Further genes annotated to more specific terms (36):
- apol1 (apolipoprotein L1)
- bnc2 (basonuclin zinc finger protein 2)
- cd2ap (CD2 associated protein)
- celsr3 (cadherin, EGF LAG seven-pass G-type receptor 3)
- efhc2 (EF-hand domain containing 2)
- emx1 (empty spiracles homeobox 1)
- etv4 (ETS variant transcription factor 4)
- etv5a (ETS variant transcription factor 5a)
- ezh2 (enhancer of zeste 2 polycomb repressive complex 2 subunit)
- fn1a (fibronectin 1a)
- foxc1a (forkhead box C1a)
- gldc (glycine decarboxylase)
- hand2 (heart and neural crest derivatives expressed 2)
- ift74 (intraflagellar transport 74)
- irx3b (iroquois homeobox 3b)
- kirrel2 (kirre like nephrin family adhesion molecule 2)
- lmx1bb (LIM homeobox transcription factor 1, beta b)
- mafba (MAF bZIP transcription factor Ba)
- magi2a (membrane associated guanylate kinase, WW and PDZ domain containing 2a)
- mdm2 (MDM2 proto-oncogene)
- nphp4 (nephronophthisis 4)
- nphs1 (NPHS1 adhesion molecule, nephrin)
- npnta (nephronectin a)
- ocrl (OCRL inositol polyphosphate-5-phosphatase)
- osr1 (odd-skipped related transcription factor 1)
- p4htmb (prolyl 4-hydroxylase, transmembrane b)
- ponzr1 (plac8 onzin related protein 1)
- prkci (protein kinase C, iota)
- sim1a (SIM bHLH transcription factor 1a)
- tbxta (T-box transcription factor Ta)
- tdgf1 (teratocarcinoma-derived growth factor 1)
- tfap2a (transcription factor AP-2 alpha)
- tmem218 (transmembrane protein 218)
- tmem234 (transmembrane protein 234)
- usp40 (ubiquitin specific peptidase 40)
- vcana (versican a)

GO term: pronephric nephron development
The process whose specific outcome is the progression of the pronephric nephron over time, from its formation to the mature structure. A pronephric nephron is the functional unit of the pronephros.
Identifier: GO:0039019
Parent terms: is a nephron development; part of pronephros development
Child terms with annotated genes: pronephric nephron morphogenesis (4); pronephric nephron tubule development (16); pronephric glomerulus development (21); proximal/distal pattern formation involved in pronephric nephron development (1)
